G1 to G0 transition
Sus scrofa, Gene Ontology annotations

A cell cycle arrest process that results in arrest during G1 phase, whereupon the cell enters a specialized resting state known as G0 or quiescence.

Identifier: GO:0070314
Synonyms: establishment of cell quiescence; G1/G0 transition
Parent terms: is a cell cycle process
Child terms with annotated genes: G1 to G0 transition involved in cell differentiation (1)
Aspect: biological process
Evidence codes: IBA biological aspect of ancestor; IEA electronic annotation

Genes annotated directly (2):
- ECRG4 (ECRG4 augurin precursor): involved in, IBA
- METTL1 (methyltransferase 1, tRNA methylguanosine): involved in, IEA

Further genes annotated to more specific terms (1):
ZNF503
